GO term: inositol trisphosphate biosynthetic process
Species: Rattus norvegicus
Database: Gene Ontology annotations
Description: The chemical reactions and pathways resulting in the formation of inositol trisphosphate, 1,2,3,4,5,6-cyclohexanehexol, with three phosphate groups attached.
Identifier: GO:0032959
Synonyms: inositol trisphosphate anabolism; inositol trisphosphate biosynthesis; inositol trisphosphate formation; inositol trisphosphate synthesis; IP3 biosynthesis; IP3 biosynthetic process
Parent terms: is a inositol trisphosphate metabolic process; is a inositol phosphate biosynthetic process
Aspect: biological process
Evidence codes: IMP mutant phenotype; ISO sequence orthology

Genes annotated directly (4):
- Ptafr (platelet-activating factor receptor): acts upstream of or within, ISO
- Plcg1 (phospholipase C, gamma 1): involved in, IMP PMID:16973916
- Plcg2 (phospholipase C, gamma 2): acts upstream of or within, ISO
- Scp2 (sterol carrier protein 2): involved in, ISO
